Organism: Homo sapiens
Source: ChEA3 tissue library, colon
Content: genes co-expressed with the factor in samples of this tissue

Co-expressed genes (300):
FBXO40, POTEC, SPATA3, DNM1P46, SPHKAP, TRIM64C, TRPM1, RP11-429P3.2, TOPAZ1, PTPRT, DSCAM, RP11-230C9.1, TNR, ADAM18, PRDM14, FAM110D, NXNL2, ZC3H11D, RP11-386B13.1, C12orf42, RP11-375N15.1, HYDIN, SLC7A14, MDGA2, GDPD4,
ZNF568, RP11-678L1.1, SLFN12L, CFAP69, CCDC169, TRAPPC3L, CDH7, RP11-78E6.1, GLIPR1L2, EFCAB6, PARP15, RP11-80F22.8, GTF2IP7, OR4N3P, ZNF471, CGA, RAB28P4, MMP27, FBXO15, GPR137C, TMPRSS11B, CSMD3, CYP46A1, AC074141.3, KCNK18,
DRC8, OPRM1, FBXO48, SLC35G3, CCDC30, SEC14L6, MGAT4C, RP11-81A1.3, RPS4XP5, KLRD1, TMEM213, ERVW-1, RP11-44F14.1, ZNF542P, DEFB127, CPN2, AP002962.1, GBP6, ADAM32, ANKRD30A, HTRA4, HTN1, PPP5D1P, TNFRSF9, RP11-536C10.26,
RP11-408E5.4, RP11-169L17.3, CYP2AB1P, TCF23, EFHC1, RP5-1000K24.2, GRM1, L2HGDH, SPTLC3, SCRG1, USP9YP4, AC008072.1, XKR5, FGF13, BEST3, MTRFR, RP11-455J15.1, ZFP82, RP11-597G23.1, FGF12, CFAP221, ANKRD18B, ST8SIA5, RP11-31K23.1, RP11-163G10.4,
TCTN1, ATP5F1AP10, RP11-983C2.1, KCNV1, SPTA1, GOLGA8IP, CCDC144BP, DNAH8, RP4-775D17.1, FAM47E, RP11-574M7.1, DEFB108B, ADAM7, TMEM91, ZNF480, ANKLE1, SSTR2, TTC34, ADAM2, ARF4P2, SCART1, RPS3AP24, CICP27, PLA2G4D, TOGARAM2,
SFT2D3, OR7D2, RP11-807E13.2, KLF17, RNF212B, CYB5R5, ZNF583, RPSAP24, RP1-69B13.2, RDH16, ZNF626, ZYG11A, PKD1L2, CCDC144A, SPATA6L, RPS2P45, BEND6, CCDC122, ZNF365, WHAMMP2, TPH2, RP11-175I17.6, RP11-402K9.1, AC004076.7, DELEC1,
CTD-2554C21.2, TMC2, DDX6P2, CTC-512J14.5, HSP90AB7P, IQCF3, AP003068.18, ADAMTS16, RP11-484L7.2, SRARP, HYAL4, CTB-167G5.6, XAF1, TRIM49B, TPRXL, EPPIN, ZNF493, FRMPD2, RP11-93O17.2, ANKUB1, PGBD2, ZFP42, ACTR3BP1, ABCC9, HNRNPA1P54,
APOL4, RP11-368M16.7, C8orf74, PRAMEF5, OR4C46, CHST12, ASPA, SLC24A2, RP5-966M1.4, FAM228B, MAGI2, LDHAL6CP, GALR1, DYNAP, PLEKHD1, ZNF333, DBIL5P2, ZNF780A, GLB1L3, KIF6, TCAF2, WHAMMP3, PDE4DIP, INTU, A2ML1,
CLN5, CACNA1A, FYB2, UNC80, MCF2L2, HRH4, PRPF38AP2, SLC16A10, CTC-429C10.7, SIGLEC15, PCDHA4, FCRL5, INO80C, CIBAR2, GPR26, XXBAC-BPG299F13.16, CPAMD8, CTCFL, PPIAL4G, RPL7P34, SULT1C5P, TMPRSS12, DDX4, KCNE1, ARHGAP15,
HMGB3P2, C12orf60, EFCAB12, ZNF37BP, CASP14, CFL1P1, ACBD7, TTC7B, POU5F2, FAM241A, GCSAML, ZNF445, TIGD1, ZNF891, ZNF37A, PRLHR, KIR3DX1, PIWIL3, TYR, SLC25A45, TEX35, RP3-416J7.1, SV2C, EML6, OR8S1,
TGM5, TECRL, ZNF382, ANKRD20A8P, ZNF419, ZNF774, NLRP13, ANKRD7, CNGB1, ANKRD20A19P, CFAP107, CACNB4, PRDM7, CTD-2206N4.4, KCNG4, GADL1, SHISA9, AP4S1, TPTE, SLC1A6, PAAF1, RP11-731C17.1, CCDC81, C2CD3, MYO18B,
C2orf92, CFAP251, CFAP206, RNF10P1, BSND, APELA, SFXN2, ZKSCAN3, OR4D1, RP11-1148O4.1, FAM227A, CCDC38, TPTEP1, SLC22A2, MEIG1, KYNU, BEND2, SRD5A1, RP11-362F19.2, OLA1P3, L3MBTL4, ACSM2A, RP11-399D15.1, PCDH15, BRINP2

Transcription factor: ESR1 (estrogen receptor 1)
